# yki (yorkie) (part 3 of 3)

Organism: Drosophila melanogaster
Source: GTRD 18.06
Method: at least one ChIP-seq meta-cluster of the factor in the promoter, -1000 to +100 bp from the transcription start site

Bound genes, continued:
MCU, dlg1, Irp-1A, CNPYb, CG10931, CG7840, Drep4, dikar, CG32547, exex, CG13032, lncRNA:CR45339, Fatp1, CG42526, Gasp, CG42693, kek1, ND-23, Klc, CG10383, lncRNA:CR44679, kto, Ssadh, CG5846, CG13917,
CG42496, tal-AA, bol, Tsr1, CG31928, CG32814, spdi, qm, Proc-R, sncRNA:CR43701, Pgd, COX7C, CG13506, CG8419, Arpc2, CG5708, mRpL37, CG16812, mir-966, CG1792, mod, asRNA:CR44724, CRIF, glo, qsm,
disp, Rab19, Hsc70-4, fwe, FBgn0030294, ac, Fkbp14, RpL30, Unr, l(3)mbt, mRpL22, Bdp1, atos, lute, Yip1d1, CG12379, bou, ihog, lz, CSN4, CG43658, nudC, CG2747, CG6761, Elp6,
gwl, Pex5, lncRNA:CR44662, tRNA:Ser-GCT-2-4, Pura, Reg-2, CG3652, fray, Paip1, CG9855, CG11141, JMJD7, CG10214, CG14230, mir-282, CG12316, CG4049, beta4GalT7, CG14860, CG2126, Vha100-2, Tbc1d22, tw, Sec8, CG12391,
CG3634, UQCR-11, Hip1, Grx1, del, Hem, SF2, CG14710, CG3792, Dys, CG14270, FBgn0082953, CG34396, lqfR, CG34164, PolD3, CtsL4, CG17292, CG10809, lncRNA:CR43907, unk, Ssu72, mei-S332, CG9346, Gorab,
CG1943, CR43361, CG14200, Mettl14, CG7523, TTLL15, RpS6, Cyp6a20, Anp, Top2, blot, Treh, ClpX, CG8230, FBgn0039450, Nipped-B, lncRNA:CR44294, PlexB, pea, pnt, Hph, Ire1, CG33170, Or88a, CG31789,
Sgt1, snoRNA:Psi28S-1153, CG31122, CG8159, Stim, pim, CG5989, flr, CG14187, Gmer, Kdm3, CG18661, vg, Sumo, AspRS, CG4210, Abd-B, Arp6, Ent1, CG5273, CG7227, JMJD6, Phk-3, Naprt, CG6607,
CG31710, CG7755, vls, CG15027, CG7065, Membrin, NANS, Tl, plu, Sqor, CG6729, lncRNA:CR45632, CG13096, lolal, drosha, Ns2, Ptp52F, Ing3, CG33632, Jra, Taldo, CG18011, Tsp42Ed, obe, CG10413,
CG12129, Pat1, CG1309, CG46306, Ntf-2, tef, CYLD, CG5611, BCAS2, obst-A, gammaSnap1, drk, CG8187, CG7741, CG17549, kmr, Rpn9, CG43273, Trs31, dpr19, aurA, pre-mod(mdg4)-B, Ubc7, lgs, ATPsynCF6,
bdg, mtg, CG11756, SCAP, AP-1-2beta, CG31342, CG32512, Vha55, Sas-4, CG11593, Fatp2, CG15602, U2af50, CG2100, snoRNA:Psi28S-2444, CG12541, kn, CG44838, alpha-Man-IIa, lncRNA:CR45808, FANCI, SF1, CG9084, Pex19, Lamtor2,
Toll-7, eyg, Nt5c, msd1, CG31957, EDTP, Jon65Ai, Gar1, PIG-F, CG5447, Neos, cic, CG1622, RpS4, Pif1A, Ser, Hinfp, pasi1, Ir76a, Pi3K21B, kermit, f, CG14232, alph, Exo84,
Pms2, CG11357, fand, Zpr1, lncRNA:CR45215, eIF5B, CG9330, Pkn, tRNA:Ala-AGC-2-1, CG8839, Asciz, CycY, pre-mod(mdg4)-X, CG43736, PyK, Alg12, CG32452, Unc-76, mir-4980, Smyd4-3, dpn, CG7582, yki, Ccdc58, casp,
CG8642, par-1, grn, Brf, Vha13, nej, RtcB, Gug, Epp, mthl3, RpL4, lncRNA:CR43808, CG6479, CG30496, mio, snoRNA:Or-CD11b, Nipsnap, CG44001, CG8372, CG8353, loco, CG10431, CG8950, Cals, hng1,
CG12730, Arf4, Grx3, Stam, CG10628, stas, Irp-1B, CG10674, pre-mod(mdg4)-T, mino, mRpL14, Myo10A, fw, CG15528, Zif, CG5569, CG10171, Rap1, CG17065, CG15390, CG13955, CG9626, asRNA:CR44381, Mcm10, spri,
Swim, NaCP60E, pan, Arglu1, MED23, Rca1, tth, unc, pbl, Marf, cav, CG11562, Nhe3, rau, CG1703, CG4853, TM9SF2, CG6443, CG13319, BBS1, CG11788, CG31229, scaRNA:MeU5-C46, CG13088, mRpS2,
CG31287, Chpf, mRpL13, CG15098, nmdyn-D7, ush, snoRNA:Psi18S-525a, SC35, CG32280, ecd, lncRNA:CR43830, senju, Ptp61F, Cdk4, Kdsr, CheA56a, Eaf, Crag, Sirt2, shu, SkpB, Mad, CG3281, CG43062, tank,
CG43333, CR33318, CG18343, Aatf, Glg1, pie, cora, Ald1, Ripalpha, BCL7-like, IntS12, Ubc2, ScsbetaA, mTerf3, r, enc, muskelin, Taf4, Map205, Cnep1r2, PolE4, Trp1, Helz, myo, Mkrn1,
MESR3, Uba1, FBgn0001974, asRNA:CR31845, CG10194, Hsp26, tos, Kdm4B, GstD11, Frl, CG7611, Gfat2, cad, mTTF, mir-4974, Sil1, EMC5, CG7920, Polr3F, RpL40, CG5326, FBgn0086080, hwt, CG7506, CG1662,
CG2218, Ahcy, CG31064, LPCAT, CG13912, CG3021, ND-B18, wgn, pit, mtgo, Klp64D, CG11779, CG8745, CCT6, Ugt35D1, CG4880, Cdk8, Tsen54, cmet, mTor, mbm, CG8475, CG13293, CG10338, CG9588,
lncRNA:CR43958, CG12194, tsu, E2f2, CG1910, CG2321, Gsc, E(spl)mdelta-HLH, Ube3a, CG7945, snoRNA:Or-CD8, CG14567, Smn, CG31075, tal-2A, lncRNA:CR43911, CG9920, GstE13, CG10494, Tsen34, CG9150, CG34125, Polr1F, CG12818, porin,
RpL22, CG3065, CG42374, TfIIFbeta, lncRNA:CR45310, CG14767, snoRNA:Me28S-C2645b, Rpt4, ApepP, Hayan, retn, jub, CG11699, CG11334, CG3407, Cln7, DUBAI, rdx, CG9815, CG3679, Pak3, NiPp1, key, Atg18a, PolD2,
snoRNA:Or-aca2, Arp53D, dpy, Tpc1, Mdr49, CG9171, mtSSB, CG10077, Spt5, eIF1A, Tmem18, Xrp1, asRNA:CR45121, RfC3, CG15082, lncRNA:CR44895, CG9886, Echs1, Wee1, CG31278, ND-B22, Kr-h2, tou, Smyd3, CG10527,
Klp68D, lds, inv, Kap-alpha3, CG12929, Tmx3, tRNA:Pro-TGG-1-5, CG32700, CG14020, asRNA:CR45481, Upf1, CG14223, Dhpr, pre-mod(mdg4)-O, CG33981, CG15715, CG3527, bbc, CG6293, Tspo, Fkbp12, dpa, RpS10a, Gmap, CG5815,
Sgsh, SpdS, MED22, Kots, Or9a, ncm, CG14207, spas, CG13501, Prosbeta1, prd1, asRNA:CR45895, Pten, lncRNA:CR33987, CG30440, CG4267, CG46319, cmb, Obp83g, CG8679, su(w[a]), SA1, pon, Bet5, Cnb,
CG18135, CG41378, Patj, Rpn10, Svil, Ae2, Boot, CG11790, CG17712, asRNA:CR44067, wrm1, CG18749, ATPsynE, escl, lncRNA:CR46257, Mes2, CG10444, Aps, CG10405, CG7148, dl, CG5567, epsilonCOP, beta3GalTII, CG13895,
Nin, CG34195, CG15012, Spf45, Asator, Npc2a, asRNA:CR44989, CG9416, Glyat, CSN3, Mgat1, Ski6, Gp150, Tfb5, Traf6, Syp, ATPsynO, Cpsf73, TyrRS, Dh44, CG12093, CG6928, Trmt6, lncRNA:CR44713, CG42598,
Nup98-96, Np, CG13248, CG7369, bug, CG4733, Lztr1, CG42240, CG13295, Lrr47, PpV, TAF1B, Pdp, CG7220, CG1737, PRAS40, PIG-H, Epg5, Ns3, Tbp, CG12065, Esyt2, Sgt, Cdc27, CG17493,
mld, Srp54k, lbe, CG9875, FBgn0033356, CG3632, U4-U6-60K, CG15533, cactin, CG17490, PAPLA1, CG33217, Sirup, trol, Cmtr1, CG42304, Fit1, MED17, Irc, asRNA:CR11538, sals, RpL15, CG9662, CG5013, Wdr92,
CG5535, Nop10, CG31145, CG3726, Smg6, CG8526, CG33177, CG13926, Cnx14D, CG3777, CG17778, trr, Creld, CG3548, CG34054, Tdrd3, kel, Pgi, Gem2, lncRNA:CR44842, pnut, CG5793, fs(1)N, RpL34a, CG1850,
CG5850, woc, lncRNA:CR44809, Rpn1, stg, E(spl)m3-HLH, ND-PDSW, CG5112, Root, Rpt3R, ProRS-m, CG42740, mthl5, Qsox1, pre-mod(mdg4)-E, ct, mRpS18B, CG15739, CG12025, PIG-Wa, Fis1, CG6565, srp, LanB2, Cdc42,
tRNA:Asp-GTC-1-10, nonA, CG4338, Sec71, Acox3, asRNA:CR43957, CG9205, msd5, CG5021, CG2540, Alp12, CPT2, CG15891, CG14864, Orc6, CG1440, CG1840, Surf6, dop, E(bx), asRNA:CR45134, CG8064, asRNA:CR44996, CG3040, Men-b,
S6k, mRpL3, Rnf146, p130CAS, prg, Rtnl1, CG8461, Rift, Liprin-beta, Toll-9, CG9114, CCT5, Wdr59, RhoL, alphaTub84B, gb, comm3, Cdk12, mth, CG9008, Mnt, CG18048, tRNA:Pro-TGG-1-2, Sec31, CG13806,
CG6287, Gclc, FBgn0285962, MED8, CG13901, skd, fz3, nwk, CG3009, lncRNA:roX2, CCKLR-17D3, CG9062, CG15822, ru, Coq5, CG10866, CG34221, dpp, eIF3d1, Trf2, emp, mtd, Grip71, Tdg, thoc5,
Tep4, CG6845, snama, CG7381, lncRNA:CR43988, loaf, lncRNA:CR44754, Ibf2, lncRNA:CR44833, tRNA:Val-TAC-1-1, Wdr37, SLC5A11, GlcAT-P, CG32795, CG8155, GstE12, crm, CG6885, al, Pex13, snoRNA:Psi28S-1175a, Dhit, CG10353, Pyroxd1, gdl-ORF39,
CG3748, Rb97D, CG14322, CG10265, Hsc70-5, lili, CG8206, Pino, CG46303, CG2162, app, mei-W68, wac, asRNA:CR44982, CG5199, pch2, mRpL47, Tsp39D, CG32485, CG12321, Wnt4, dbr, wg, CG3436, sli,
mAcon1, SWIP, CG14657, CG12974, RpS15Aa, Fili, D19B, asRNA:CR43933, Nuak, shot, RpS14a, CG31886, Art7, CG15771, Tak1, Imp, fzr, Sras, CG17574, CG2202, Cad74A, CG10859, CG33792, nSMase, Nipped-A,
Cdc5, row, CG15097, CG11586, CG11679, CG10600, Fign, CG9917, Edem1, CG15111, grsm, Dyrk3, PolA2, Patronin, dor, Mgat2, JTBR, lncRNA:CR45602, Ac13E, MFS18, mRpL33, asRNA:CR43964, asp, Calr, mus81,
dhd, CG16986, BORCS7, CG15561, CG34136, alien, CR33222, Icmt, Dyro, dsd, mRpL43, rictor, hang, vri, FBgn0028336, CG9215, Acat1, CG31643, EMRE, CG9485, CG4239, Pp1alpha-96A, sel, Rab26, COX5B,
ea, rngo, Cpr92F, Sou, CG43844, CG8180, PIP4K, CG12236, Actbeta, CLIP-190, PIG-K, Nup58, fus, zetaCOP, sncRNA:430t, CG10175, snf, asRNA:CR43824, E23, CG31140, CG42512, CG11837, UQCR-Q, CG33095, Sp1,
siz, Exn, unc-13, Nhe1, Pnn, tRNA:Lys-TTT-2-1, lncRNA:CR45670, CG11110, pic, cold, CG5776, und, eEF5, CG33181, Rhau, Rrp40, pll, CG44325, Ptip, CG14545, DMAP1, Rab3-GAP, CG11309, Usp2, Sptz,
RpS20, Phf7, alpha-Spec, Nt5b, CG34193, shd, CG43072, CG3308, Obp93a, crok, tub, botv, CG6654, CG11537, Mesh1, temp, Diap1, CG31638, trbl, trn, CG34417, Pgant35A, lncRNA:CR44103, Msh6, CG17660,
CG6927, NTPase, CG6686, tRNA:Asn-GTT-1-10, Oseg2, Pde9, PGAP3, RhoGAP71E, Agpat4, CG12099, Ssb-c31a, CG8026, RpS21, CtsF, FBgn0040237, snoRNA:Irbp-a, SkpA, Cpes, Ccdc114, vtd, CG16736, CG10340, CG1316, mib1, Hou,
pcm, lncRNA:CR45585, l(2)gl, pk, pths, Hs6st, aay, O-fut2, Tfb1, Vha16-1, asRNA:CR43470, CG8004, CG11596, lncRNA:CR45552, Sry-beta, tRNA:Lys-CTT-1-11, Lim1, Plekhm1, Vha68-1, PolD1, wun2, asRNA:CR43425, CycG, vap, FER,
lncRNA:CR45962, Corin, lncRNA:CR44463, Vrp1, CG8726, RhoBTB, Rab3GAP1, asf1, RabGGTb, CG10764, RpS3A, tweek, tRNA:Ser-TGA-1-1, rgr, Wnk, AspRS-m, Rev1, E2f1, Coq8, CG9839, CG17127, sle, Dp, sn, Ptp69D,
ZnT35C, Pus10, CG1951, Hsp110, CG11109, Pef, PDZ-GEF, Golgin245, Sf3b6, RpL34b, stck, CG12096, CG13004, CG8944, Wsck, FBgn0036998, par-6, hth, Tep3, CG2818, PPP4R2r, Ac76E, htk, fln, MED24,
ras, Mitf, CG5805, CG42535, Fdx1, eEF1delta, MCTS1, CG11882, CG17002, tud, CG7857, CG15212, Hen1, su(f), Srrm234, TH1, Vha26, asRNA:CR44019, omd, CG9581, dco, tRNA:Thr-AGT-1-4, CG7457, dsx, rdog,
MED26, Sfmbt, RluA-2, snoRNA:Me18S-A469, Larp4B, CG33523, CG5500, CG4199, dsh, Top3alpha, snoRNA:Dek-a, c(3)G, GXIVsPLA2, corto, Ilp5, Ant2, IRSp53, cyr, Socs36E, RpS27A, Men, CG5746, UQCR-6.4, Son, Sdr,
CG12112, CG9747, CG8569, CG15386, CG7133, Bre1, CG8837, Nthl1, CG4627, barr, sug, CG31793, sra, CG14194, PGRP-LE, CG46314, uri, mIF2, RNF220, pds5, kst, CG13326, CG33172, Pex14, lncRNA:CR44655,
tum, CG43155, CG15213, Syt12, CkIIalpha, E5, FBgn0022772, Gk2, CG17343, CG7488, Fkbp59, ksh, CG16935, goe, Zaf1, CG17328, Lon, CG7966, pelo, rtet, CG5478, mir-982, H, ova, wap,
CG31141, CG42637, scramb1, tyn, Uhg3, alphaTub84D, CG18178, RpS7, Nup62, TwdlE, asRNA:CR46093, CG31688, Claspin, mad2, lncRNA:CR46075, CG9004, IscU, CG6154, CG9967, Nek2, LeuRS-m, CG33626, Oli, g, CG1677,
Pex16, lncRNA:CR44589, Tob, Hers, ATPsyndelta, CG12499, qtc, pen-2, CG5181, Nup358, mRpL32, dom, pyr, CG42488, jvl, pyd, GstE1, CG3511, CG7896, scrib, ClC-b, ens, CG2812, CG43867, CG5377,
snoRNA:Me28S-G3081a, CG3434, FBgn0267727, melt, CG4025, CG14762, Acf, Dpm2, CG3356, asRNA:CR46107, INPP5E, sea, CG9231, rst, lncRNA:CR45181, Miro, CG14100, Gli, CG15916, CG42353, CG7483, Uch, Usp16-45, mrva, ctp,
Suv3, Pglym78, PCB, CG11123, CG43886, Ctu2, Trpm, UBL3, beat-IIIa, APC4, Rabex-5, Capr, mir-308, CG1575, Tom7, how, Ir94h, mRpL15, Actn, Pepck1, Reepl1, slp2, MRG15, alphaCOP, l(2)37Cb,
CG1648, px, Trxr1, Elp2, Tsp26A, CG5787, CG1812, Ddrgk1, CG5114, Cpr, ArgRS-m, CG3655, CG5715, CG7744, CG1764, CG10254, Mur89F, dgt1, mei-P26, asRNA:CR45396, sgg, CG17982, cta, lncRNA:CR45183, Hsp60A,
FBgn0028974, CG13531, CG12814, CG30392, corolla, CG2931, ara, Glys, fiz, CG12920, Noc1, Uxt, mir-9384, CG9331, RagA-B, CG1271, tRNA:Val-CAC-1-1, CG8516, lncRNA:CR44498, lncRNA:CR45421, CG11396, NO66, Egfr, CG14132, Spx,
CG42806, mir-4949, Dhps, CG15317, MEP-1, FAM21, CG3803, asRNA:CR44169, Mon1, Grp170, CG45085, Pde11, lncRNA:CR42657, CG4806, lncRNA:CR43287, Fpps, Csp, Rab10, dlt, lawc, CG8414, Wdr81, mir-4911, hiw, Dek,
mof, CG1529, CG17385, Zmynd8, CG4887, RpS8, Fit2, Gbeta76C, HP4, CG6178, CG42307, CG2145, FBgn0037010, garz, HP5, msn, RpS24, FBgn0014002, hfp, mir-3641, tRNA:Ala-CGC-1-3, vlc, CG2712, PhKgamma, CG4617,
Dap160, CG12341, daed, CG14442, CG42269, dre4, CG3823, Cep135, FBgn0038421, CG11333, CG46311, Hakai, l(3)72Dn, G9a, snoRNA:Psi28S-2949, CG9630, CG1785, ana3, CG1544, iPLA2-VIA, CG14411, CG34228, nahoda, CG7556, Srg3,
PTPMT1, aop, Pop2, dmpd, blow, CG12851, CG14764, phol, CG10418, Roe1, Ypel, CG12702, tin, Mcad, P5cr-2, Klp3A, tgo, CG6426, CG1632, Pp2B-14D, CG34015, slmo, Gr77a, Ndc1, Orai,
Alg1, Pdss2, lncRNA:CR43969, Scr, Or67b, KP78a, l(2)05714, HSPC300, squ, SPoCk, CG3651, CG12384, CG6847, CG10151, CG17078, ZnT77C, CG11815, CG16868, CG17528, MED21, SKIP, Gdh, CG32017, CG2921, CG14561,
ZnT49B, Spn42Da, Hacl, Miga, Pex11ab, Etfb, CG4045, CG31279, Cyp6a17, Ctf4, lncRNA:CR45659, Spn28Db, tRNA:Thr-CGT-1-3, CG7692, CG14693, Sgf11, l(2)k14505, sced, lncRNA:CR44441, Ufsp1, Rep, Mettl5, CG17841, CG32301, ssx,
Efa6, yip2, Mlc-c, CG14810, crq, Chd64, VhaAC39-1, Vps50, Cadps, CG42365, FBgn0264816, CG7275, Sb, IFT52, Pgls, Ip259, fh, asRNA:CR44368, cnir, RPA1, IntS9, gzl, CG14414, milt, tld,
Cka, hrm, CG13502, geko, adp, mop, EMC4, hay, Orc2, asRNA:CR43426, Mkp, Eno, MAGE, Alg13, FBgn0037417, shams, CG4080, egg, ASPP, CG7168, SNRPG, FBgn0037645, eIF3f1, CG32107, PolE2,
lncRNA:CR44721, Jheh2, Hr4, RpL41, mgl, Non2, CG11885, tRNA:Glu-CTC-2-2, CalpC, Sobp, RpL19, wkd, FBgn0086077, CG4297, comm2, gsb, CG15517, CG31041, CG13875, MFS15, grau, CG7778, CG9467, CG30089, mRpL17,
ND-15, TRAM, Axn, CG4949, CG42714, PGRP-LA, RecQ5, ena, Mettl2, CG4281, LysB, Drp1, Gle1, CG2938, sun, Uhg2, Got2, Nrt, CG15465, Srlp, lncRNA:CR46094, pns, Ulp1, CG13850, CG13185,
Crk, CG14968, Argp, CG3626, PolZ2, CG7900, CG6511, CG4709, Prat, CG4860, Naxe, pdm3, Slu7, bur, Polr1H, ab, mRpL12, boi, snoRNA:Or-aca4, CG5554, Syngr, lncRNA:CR44499, CG8728, alpha-Man-IIb, CG14646,
CG13005, AsnRS, Bx, asRNA:CR44179, CG8617, sax, spen, CG14893, CG32767, fipi, Mov10, form3, arr, Dip-C, CG6891, Arl5, Argk2, CG13445, Lipt1, CG4537, Mgstl, CG12605, CG13603, Egm, egh,
lncRNA:CR44974, Opbp, Ibf1, CG13018, FBgn0003328, Atg16, Golgin97, CG14630, U2af38, Gycbeta100B, Xrcc2, Cyp9c1, Paip2, Veneno, Papss, CG7408, CG9304, MED6, CG12301, bwa, Strip, CG10803, CG13384, Pis, pre-mod(mdg4)-C,
Polr2J, CG34447, ITP, CG43191, rump, ppk5, boca, asRNA:CR44390, EloB, His4r, CG30096, pad, CG31800, CG10433, Setd3, Nup75, fd96Ca, Pdk, CG4293, CCT8, CG32590, CG6664, Nadk1a, CG15387, lncRNA:CR43280,
CG12849, Lamtor3, tRNA:Pro-AGG-1-4, Pdhb, CG3534, mip120, Ddx56, Arc2, CG9586, mam, CG8142, CG8197, CG43861, FBgn0026370, CG10681, mRpL1, CG11858, Ctl1, CG32579, Gen, CG10055, CG11980, CG9328, CG9801, CG10737,
Ndfip, Mst36Fa, kibra, ds, rost, 14-3-3zeta, Mkp3, CG2061, lncRNA:CR45212, CG13177, Usp7, CG45092, Not1, CG6191, Syt14, NetA, CG32147, Cam, Flacc, CG33111, Rac2, lncRNA:CR46204, noc, ATbp, chrb,
FBgn0265182, CG8490, CG32708, CG8067, mas, CG3061, CG1695, Hpf1, CG10660, lncRNA:CR45582, Syx17, ECSIT, loqs, Tim23, lncRNA:CR44759, MED14, Polr3E, CG1998, lncRNA:CR45363, Taf9, Trm7-34, FBgn0265193, CG9988, Polr3K, Sps2,
CG3788, Rab6, CG5946, CG11883, GCS1, Nup214, CG11438, asRNA:CR44807, lncRNA:CR44458, RfC38, lva, Synd, snoRNA:185, Ccdc85, CG11723, cn, Atg9, lncRNA:CR44868, Sec61alpha, MED19, CG32486, CG5391, Tbcd, CG6424, lin-52,
DENR, Elp3, hyx, CG9674, tRNA:Ile-AAT-1-8, CG13124, CG15141, NKAIN, hpo, Ack, Syx7, snz, pre-mod(mdg4)-I, CdGAPr, soti, spn-F, CR43158, mRpS31, Jarid2, l(3)neo38, lncRNA:CR44078, CG31809, CG12299, Rpp14a, CG17600,
CG14712, Swip-1, Vps45, mRpL30, CG5390, lncRNA:CR46098, CG7130, e(y)2b, MESR6, colt, Ak3, trus, Tcs4, CG12909, snoRNA:U49:66Db, Slbp, sbb, mir-3643, EcR, CG9265, CG5674, CG32202, beta4GalNAcTA, CG10466, CG14435,
RhoU, CG7655, Blm, CG15347, St2, CG6425, CG46315, CG8289, Ufd1, ref(2)P, pre-mod(mdg4)-AD, Ice2, CG15375, CG30389, CG4751, CG8578, CG4982, Sec10, asRNA:CR45806, CG17221, Pvf2, Spred, CG17672, CG31974, RpS28a,
lace, CG13344, Cpr67Fb, Pgk, NtR, eIF4E1, CG9609, Rad17, CG4612, EndoGI, Nacalpha, Tnpo, bru2, eas, CG12213, ATPsynD, CR10102, FBgn0025683, Pih1D1, CG6602, Ets97D, mRpL20, CG1671, Vha68-2, Timp,
Coop, CG13055, red, STUB1, CG13373, CG9752, Alg-2, lncRNA:CR45478, sog, bip1, Myo61F, CG44532, CR45391, icln, IntS6, Rrp6, E(var)3-9, CG10984, Uhg1, CG31937, CG3662, CG4294, Polr3H, CG4896, lncRNA:CR44784,
H15, S1P, CG4360, comt, Tpt, CG3618, Gpo1, anne, CG17928, CG7824, Rab30, Rab14, Nf-YA, slim, betaTub97EF, CG42832, TfIIS, sofe, Acat2, Tep2, bcn92, elg1, CG11825, MED25, CG11710,
pre-mod(mdg4)-Y, Rcd1, eIF4G1, Rpn2, TfIIA-S, CG5854, Ubi-p63E, Vml, Idh3b, RluA-1, ogre, CHES-1-like, sav, bam, CG7110, Dcp-1, rad50, mh, pix, CG46321, Ufl1, LanA, Wdfy2, Osbp, CG34310,
CG12395, ldbr, Prip, tamo, CG8460, CG11151, CG6465, RpS16, shv, car, Su(var)205, tRNA:Trp-CCA-2-6, Mo25, her, solo, shop, Bruce, Noa36, CG7208, Tsp42El, CG31109, Nasp, stl, CG42554, Trpgamma,
p24-1, CG11927, tRNA:Tyr-GTA-1-8, GatC, CG13840, foi, CG8668, PlexA, heix, CG7044, YME1L, stc, tRNA:Lys-CTT-2-1Psi, CG8405, CG31705, Aladin, rtv, CG5290, tRNA:Ala-AGC-2-11, CG6707, Sec3, borr, CG5707, Tapdelta, elgi,
gdl, Nup43, Hcf, CG2519, Cnot4, Dlish, Dus4, CG4318, SrpRalpha, Fnta, Mps1, croc, Fatp3, CG15892, BigH1, Bap170, CG14667, Rsf1, CG34039, CG5676, Jwa, CG31955, CG42663, vari, blp,
CG6179, RpS5a, GNBP1, Mcm2, Snx21, CG9922, Shark, sxc, CysRS, Cyp6v1, Paf-AHalpha, spd-2, CHKov1, CG11247, Polr3C, path, PGRP-LC, Oseg4, ND-75, ZnT63C, CG17726, beta4GalNAcTB, bchs, DnaJ-60, prage,
Dlip3, FBgn0264751, mdlc, snoRNA:Psi18S-1275, RhoGAP19D, Rtf1, SMC1, snoRNA:Psi18S-920, CG7183, pasi2, subdued, Sf3b3, Rgl, CG34231, l(2)gd1, Acsx1R, Spn27A, lab, lin, CG6724, CG31635, CG42516, dgrn, Topors, GstD1,
CG1103, CtIP, maf-S, asRNA:bsAS, if, egl, ImpE1, Pex2, sgl, CG5276, CG5921, mRpS30, CG45087, Ets98B, sns, Kdm5, poe, CG8321, ND-SGDH, CG17110, msi, CG18094, mip130, CG33958, Tsp42Ee,
CG42272, RNaseZ, CG8010, KLHL18, asRNA:CR44962, Hira, tej, CG14483, CG10638, CG11360, Plp, lncRNA:CR44517, lncRNA:CR45473, RpS5b, CG31776, PolH, Rpn11, CG4593, Fen1, lncRNA:CR43431, cpa, MED4, RpL24, FBgn0086044, lncRNA:CR45265,
CG15365, shg, Nadk2, CG10139, CG10465, mRpS23, shtd, CR31032, Usp32, PI31, gudu, Cog6, CG8326, D19A, CG5902, Gadd45, MCPH1, CG13771, BubR1, mms4, CG5886, lncRNA:CR43148, CG13551, Idgf4, Dad,
CG2017, Cyt-c1, CG46281, ave, Aven, HIP-R, ArfGAP3, CG3740, Dbct, Bub3, snoRNA:Me18S-C419, CG32022, Alms1a, Eato, CG5961, lncRNA:CR43644, CG3698, Fsn, dgt3, Snap24, Nle, CG18170, CG33932, raw, ast,
frj, psidin, CG30156, Trmt61, Tim9a, ReepB, asrij, CG32137, CG17834, CG32221, ana, emc
